Phenotype: abnormal head paraxial mesoderm morphology
Species: Mus musculus
Database: Mouse Genome Informatics, Mammalian Phenotype annotations of single-gene genotypes
Description: any structural anomaly of the paraxial mesoderm located on either side of the neural tube, anterior to the occipital somites; in the head region, the unsegmented cranial paraxial mesoderm contributes to the developing heart, specific skull bones and skeletal muscles of the head and neck region
Identifier: MP:0030539
Synonyms: abnormal cephalic paraxial mesenchyme morphology; abnormal cephalic paraxial mesoderm morphology; abnormal cranial paraxial mesenchyme morphology; abnormal cranial paraxial mesoderm morphology; abnormal head paraxial mesenchyme morphology
Parent terms: is a abnormal paraxial mesoderm morphology; is a abnormal head mesenchyme morphology

Genes whose perturbation gives this phenotype (1):
- Rtel1 (regulator of telomere elongation helicase 1): Rtel1<tm1Pml>/Rtel1<tm1Pml> PMID:15210109
